PMC4495416-srep12003-s1.pdf-23-ZNF385A ZNF385A
Homo sapiens, Enrichr library Rummagene transcription factors

Study: PMC4495416
Set type: gene sets mined from supplementary tables of open-access papers
Resource: https://rummagene.com/

Genes (21):
- AGPAT5 (1-acylglycerol-3-phosphate O-acyltransferase 5)
- ALOX5AP (arachidonate 5-lipoxygenase activating protein)
- ASL (argininosuccinate lyase)
- BHLHE40 (basic helix-loop-helix family member e40)
- EIF4EBP1 (eukaryotic translation initiation factor 4E binding protein 1)
- F11R (F11 receptor)
- FBN1 (fibrillin 1)
- FEM1C (fem-1 homolog C)
- FRMD6 (FERM domain containing 6)
- HDAC9 (histone deacetylase 9)
- KDELR3 (KDEL endoplasmic reticulum protein retention receptor 3)
- LOXL2 (lysyl oxidase like 2)
- LRP1 (LDL receptor related protein 1)
- LRRC7 (leucine rich repeat containing 7)
- PGAM2 (phosphoglycerate mutase 2)
- PTGS2 (prostaglandin-endoperoxide synthase 2)
- SLAMF8 (SLAM family member 8)
- TNIP1 (TNFAIP3 interacting protein 1)
- TSGA10 (testis specific 10)
- TUBB6 (tubulin beta 6 class V)
- ZNF654 (zinc finger protein 654)
